Organism: Homo sapiens
Source: Enrichr library GTEx Tissues V8 2023
Set type: genes expressed above or below average in a tissue or tissue sample
Resource: https://gtexportal.org/home/

Up-regulated or higher (100):
ACTC1, ADAMTS7, ADAMTSL2, ALPK2, ANKRD1, ASPG, BCO2, BMP10, C14orf180, CASQ2, CCDC141, CFH, CHRNE, CIB2, CORIN, CPNE5, CRIP2, CSRP3, CYP2J2, DAND5, DHRS7C, DKK3, DOK7, EIF1AY, EIF1B,
ENG, FABP3, FBLN2, FGF12, FGF23, GATA4, GLP1R, GSG1L, GSN, GXYLT2, HCN4, HHATL, HRC, HSPB2, HSPB3, HTRA3, IGSF5, ITGB1BP2, KRABD3, LAPTM4B, LRRC10, MYBPC3, MYBPHL, MYH6, MYL4,
MYL7, MYLK3, MYOZ2, MYZAP, NDUFAB1, NEBL, NES, NKX2-5, NMRK2, NPPA, NPPB, NRTN, OR10P1, OTOGL, PABPC4L, PAM, PCOLCE2, PLA2G5, POPDC2, PRKAG2, PRR32, PXDNL, RABGAP1L, RBM20, RBPMS2,
RD3L, RILPL1, RNF207, RYR2, SBK2, SBK3, SCN5A, SHD, SLC25A4, SLC4A3, SLC8A1, STAT4, SYNPO2L, TBX20, TBX5, TECRL, TMEM182, TNNI3, TNNI3K, TNNT2, TPM1, TRIM55, UQCRB, VASH1, WNK2

Set: Heart - Atrial Appendage Male 70-79
